Disease: primary immunodeficiency disease
Species: Caenorhabditis elegans
Database: Alliance of Genome Resources disease annotations
Description: An immune system disease that results when one or more essential parts of the immune system is missing or not working properly at birth due to a genetic mutation.
Identifier: DOID:612
Synonyms: antibody deficiency syndrome; antibody deficiency syndromes; hypoimmunity; immune deficiency disorder; immunodeficiency syndrome; immunological deficiency syndrome
Parent terms: is a syndrome; is a immune system disease
Child terms with annotated genes: autoinflammatory disease (73); immunodeficiency 113 (2); Schimke immuno-osseous dysplasia (1); lymphoproliferative syndrome (300); Griscelli syndrome (2); immunodeficiency 80 (1); immunodeficiency 82 (5); immunodeficiency 84 (1); immunodeficiency 85 (1); immunodeficiency 88 (1); immunodeficiency 91 (1); immunodeficiency 93 (1); immunodeficiency 95 (1); immunodeficiency 96 (1); immunodeficiency 101 (1); immunodeficiency 114 (1); immunodeficiency 118 (1); immunodeficiency 133 (1); immunodeficiency 132B (1); immunodeficiency 132A (1); autoinflammation, antibody deficiency, and immune dysregulation syndrome (1); immunodeficiency, developmental delay, and hypohomocysteinemia (2); sideroblastic anemia with B-cell immunodeficiency, periodic fevers, and developmental delay (1); NK cell deficiency (1); T cell and NK cell immunodeficiency (2); polymyositis (16); autoimmune interstitial lung, joint, and kidney disease (1); Fanconi-like syndrome (1); Riddle syndrome (1); immunodeficiency 42 (1); immunodeficiency 31B (1); immunodeficiency 31A (1); immunodeficiency 31C (1); immunodeficiency 21 (1); combined immunodeficiency (42); immunodeficiency 44 (1); immunodeficiency 51 (2); immunodeficiency 47 (1); T cell deficiency (10); primary biliary cholangitis (59); ataxia telangiectasia (7); Behcet's disease (36); temporal arteritis (13); cartilage-hair hypoplasia (1); B cell deficiency (24); phagocyte bactericidal dysfunction (3); mixed connective tissue disease (4); human immunodeficiency virus infectious disease (73); lymphopenia (5); reactive arthritis (4); complement deficiency (5); ankylosing spondylitis (9); rheumatoid arthritis (121); polymyalgia rheumatica (2); ulcerative colitis (57); psoriasis (46); Deltaretrovirus Infections (4); psoriatic arthritis (5); Gastrointestinal defects and immunodeficiency syndrome (1); type 1 diabetes mellitus (164)
Further genes annotated only to more specific terms: 634
Evidence codes: IEA electronic annotation

Associated genes (15):
- lig-1 (DNA ligase 1): implicated via orthology, IEA based on LIG1 (Hsa)
- tpp-2 (Tripeptidyl-peptidase 2): implicated via orthology, IEA based on TPP2 (Hsa)
- pri-1 (DNA primase small subunit): implicated via orthology, IEA based on PRIM1 (Hsa)
- T24C4.5 (DNA primase): implicated via orthology, IEA based on PRIM1 (Hsa)
- ced-3 (Cell death protein 3 subunit p17): implicated via orthology, IEA based on CASP8 (Hsa)
- csp-3 (Non-catalytic caspase homolog csp-3): implicated via orthology, IEA based on CASP8 (Hsa)
- rpsa-1 (Small ribosomal subunit protein uS2): implicated via orthology, IEA based on RPSA (Hsa)
- pole-1 (DNA polymerase epsilon catalytic subunit): implicated via orthology, IEA based on POLE (Hsa)
- dock-11 (DOCKER domain-containing protein;PH domain-containing protein): implicated via orthology, IEA based on DOCK11 (Hsa)
- cst-1 (Serine/threonine-protein kinase cst-1 37kDa subunit): implicated via orthology, IEA based on STK4 (Hsa)
- lmtr-2 (Ragulator complex protein LAMTOR2 homolog): implicated via orthology, IEA based on LAMTOR2 (Hsa)
- fcho-1 (FCH domain only protein 2): implicated via orthology, IEA based on FCHO1 (Hsa)
- ZK686.3 (putative dolichyl-diphosphooligosaccharide--protein glycosyltransferase subunit 3): implicated via orthology, IEA based on Magt1 (Mmu)
- dpf-3 (Dipeptidyl Peptidase Four (IV) family): implicated via orthology, IEA based on DPP9 (Hsa)
- pik-1 (Pelle-like serine/threonine-protein kinase pik-1): implicated via orthology, IEA based on IRAK1 (Hsa), IRAK4 (Hsa)
